Organism: Homo sapiens
Source: Enrichr library Rummagene transcription factors
Set type: gene sets mined from supplementary tables of open-access papers
Resource: https://rummagene.com/

Genes (36):
ATF3, B3GNT3, CA9, CAMK2N1, CCL20, CD109, CDA, CXCL1, CXCL2, CXCL3, DKK1, DUSP5, FGFBP1, FOSL1, GEM, GJB2, GJB3, GJB5, IER3, KRT16, KRT17, KRT6A, KRT6B, KRT6C, LAMC2,
MMP1, NR4A2, PHLDA1, RHOB, SOX9, STEAP1, STEAP1B, TCIM, TM4SF4, TNS4, TRIM29

Gene set: PMC9939659-Table1.XLSX-Sheet1-NR4A1 NR4A1
Study: PMC9939659
